Curated Gene Ontology annotations of one organism
Evidence codes: IMP mutant phenotype; IPI physical interaction

identical protein binding (molecular function, GO:0042802)
- acsD (Cellulose synthase operon protein D): enables, IPI with UniProtKB:P37719 PMID:20921370

N-acetylglucosamine metabolic process (biological process, GO:0006044)
- D2KKE6 (Putative N-acetylglucosamine-6-phosphate deacetylase): involved in, IMP PMID:21655093

Organism: Komagataeibacter xylinus
